GO term: chylomicron binding
Species: Canis lupus familiaris
Database: Gene Ontology annotations
Description: Binding to a chylomicron, a large lipoprotein particle (diameter 75-1200 nm) composed of a central core of triglycerides and cholesterol surrounded by a protein-phospholipid coating. The proteins include one molecule of apolipoprotein B-48 and may include a variety of apolipoproteins, including APOAs, APOCs and APOE.
Identifier: GO:0035478
Parent terms: is a lipoprotein particle binding
Aspect: molecular function
Evidence codes: IEA electronic annotation

Genes annotated directly (1):
- GPIHBP1 (glycosylphosphatidylinositol anchored high density lipoprotein binding protein 1): enables, IEA
